Organism: Homo sapiens
Source: Enrichr library Tissue Protein Expression from ProteomicsDB
Set type: proteins with high abundance in a cell line or tissue by mass spectrometry
Resource: https://www.proteomicsdb.org/

Genes (301):
ABLIM2, ABT1, ACAP3, AIM2, AIRIM, ANKRD36C, ANKRD40, ANKRD46, ANXA2P2, ARG2, ARHGAP5-AS1, ARHGAP6, ARMC5, ASH1L, ATOH7, ATP2B2, B3GALT6, BBS4, BBS9, BEX4, BIK, BRD7, BTG1, C1QTNF12, C3orf38,
CALHM4, CAPN10, CAPN12, CCDC8, CCDC88C, CCND2, CCND3, CCNDBP1, CDH15, CDK2AP1, CDKN1A, CEBPD, CENPB, CENPH, CEP43, CFAP298, COL2A1, CPLX3, CREBRF, CSRNP3, CTAG1A, CTDSPL2, CXorf49, CYP27B1, CYP2U1,
DBNDD1, DCAF4L1, DDN, DDX11, DDX28, DDX51, DNAJB5, DNAJC18, DNAL1, DNMT3A, DNTTIP1, DOK1, DTX1, ECT2L, EIF3C, ELAVL2, ELP4, EPN2, ERCC1, ERF, ERFE, ESRRA, EXT1, EXTL2, EYA3,
EZH2, FAM168A, FBXL12, FBXL15, FBXL3, FER1L6-AS1, FGD5, FKTN, FOXF2, FSD1, GABRP, GADL1, GAS2, GATAD1, GEMIN8, GLB1L2, GNG13, GTF2H2, H1-8, H2BC1, H2BC26, HABP4, HAUS1, HJV, HMG20A,
HMG20B, HOXC13, HOXD12, HRC, HSF4, HSPA1L, IFNK, IMP4, INA, IRX3, IRX4, JSRP1, KAT6B, KCNF1, KCNV2, KCTD15, KIAA1614, KIF1A, KIF27, KIR3DL2, KITLG, KLF16, KLHL30, KPNA5, KTI12,
LDB1, LHCGR, LIN28B, LINC00479, LIX1L, LOXL3, LYL1, MAGEA10, MAGEA9, MAGEB10, MAGEB6, MAGEE1, MAK16, MBP, MED8, MEF2D, MKX, MMACHC, MMADHC, MRM2, MSI1, MSTN, MTA3, MTRF1L, MYOM3,
NAA40, NAV1, NDE1, NDUFAF8, NEK6, NGFR, NOL12, NOP53, NPBWR2, NSL1, NSMCE2, NUDT11, NUP42, NXF5, NXPH4, NXT1, NYX, OR6J1, OR7D4, PABPC1L, PCBP4, PCGF6, PEX2, PHACTR4, PIGZ,
PIMREG, PITX2, PLP1, PMM1, PNLIPRP3, PNMA1, PNMA5, PNMA8A, PODXL2, POF1B, POLR1G, POLR3F, POPDC3, PPT2, PRADC1, PRR14, PRR3, PRRX1, PSMC3IP, PSRC1, RASIP1, RBFA, RBFOX1, RBM15B, RBM4B,
RBMS1, RC3H2, RCAN2, REX1BD, RMI2, RNF223, RNF25, RPS6KA2, RPUSD3, RRP36, RRP7A, SCN2B, SCNN1A, SERPINI1, SGK2, SHISA3, SINHCAF, SIRAL2, SIX1, SIX2, SIX4, SKIL, SKOR1, SLC17A8, SLC25A2,
SLC25A41, SLC35D2, SLCO6A1, SMUG1, SNRPB, SNUPN, SOCS7, SPATS2, SPRY2, SRCIN1, SRSF12, STAMBPL1, STXBP4, SUPT3H, TAF4, TAF8, TCEA2, TCF20, TEN1, TERT, TEX9, TFDP3, TGM5, THAP11, THNSL2,
TIPIN, TMEM51, TMEM59, TNFRSF11A, TNNI1, TNS4, TP53, TPGS2, TRBC1, TREX1, TRIM72, TRIM9, TSPYL5, TTC13, TYW3, UBE2E3, UCKL1, UNC119, UTP23, UTP3, VPS72, WASF1, WDR89, WNT5A, WWTR1,
XIRP2, XRCC2, XRCC3, XYLT1, YBEY, ZCCHC12, ZCCHC17, ZCCHC3, ZNF133, ZNF22, ZNF233, ZNF234, ZNF24, ZNF302, ZNF324, ZNF346, ZNF404, ZNF425, ZNF428, ZNF445, ZNF600, ZNF71, ZNF74, ZNF830, ZNF84,
ZNHIT3

Gene list: MO3.13
